# CA4_196, allen brain

Organism: Homo sapiens
Source: Human Reference Atlas ASCT+B tables
Organ: allen brain
References: Siletti, Kimberly et al. 2022. "Transcriptomic diversity of cell types across the adult human brain." bioRxiv. https://doi.org/10.1101/2022.10.12.511898; https://doi.org/10.1101/2022.10.12.511898

Gene markers (2):
ITGA4 LINC02196

Located in: hippocampal gyrus (formation)
